Organism: Rattus norvegicus
Source: Rat Genome Database disease ontology annotations
Evidence codes: ISO sequence orthology

Genes annotated directly (1):
- Med12 (mediator complex subunit 12): ISO from CTD

Further genes annotated to more specific terms (3):
Kat6b, Smarca2, Ube3b

Disease: Ohdo syndrome
A syndrome that is characterized by blepharophimosis, ptosis, dental hypoplasia, hearing impairment and intellectual disability.
Identifier: DOID:0060289
Synonyms: Blepharophimosis Syndrome Ohdo Type; mental retardation, congenital heart disease, blepharophimosis, blepharoptosis and hypoplastic teeth; Ohdo Blepharophimosis syndrome; Ohdo-Madokoro-Sonoda syndrome; tetra-amelia, ectodermal dysplasia, and lacrimal duct abnormality
Parent terms: is a ptosis; is a blepharophimosis; is a intellectual disability; is a congenital heart disease; is a ectodermal dysplasia; is a syndrome; is a Ectromelia
Child terms with annotated genes: Ohdo syndrome, SBBYS variant (3); Ohdo Syndrome, X-Linked (1)
